Structure: ABplaaaapp
Species: Caenorhabditis elegans
Database: Alliance of Genome Resources curated wild-type expression
Description: Embryonic cell of pedigree ABplaaaapp, hyp6 syncytium precursor.
Identifier: WBbt:0006190
Parent terms: is a embryonic cell

Genes expressed here (3):
- egl-18 (Putative transcription factor egl-18): (Nematoda Life Stage, in situ reporter) PMID:11532911
- elt-6 (Transcription factor elt-6): (Nematoda Life Stage, in situ reporter) PMID:11532911
- ten-1 (EGF-like domain-containing protein;Teneurin-1;Tox-GHH domain-containing protein): (Nematoda Life Stage, in situ reporter) PMID:15936327
